Poliovirus type 3 (strain 23127): curated Gene Ontology annotations
Source: UniProt-GOA
Evidence codes: ISS sequence or structural similarity

ribonucleoside triphosphate phosphatase activity (molecular function, GO:0017111)
- P06209 (Genome polyprotein): enables, ISS

positive stranded viral RNA replication (biological process, GO:0039690)
- P06209: involved in, ISS

symbiont-mediated activation of host autophagy (biological process, GO:0039520)
- P06209: involved in, ISS

symbiont-mediated suppression of host mRNA export from nucleus (biological process, GO:0039522)
- P06209: involved in, ISS

symbiont-mediated suppression of host translation initiation (biological process, GO:0039606)
- P06209: involved in, ISS

host cell cytoplasm (cellular component, GO:0030430)
- P06209: located in, ISS

host cell nucleus (cellular component, GO:0042025)
- P06209: located in, ISS
